# THAP1

Organism: Homo sapiens
Source: Harmonizome dataset JASPAR Predicted Human Transcription Factor Targets 2025
Set type: transcription factor
Association: target gene-transcription factor associations predicted using known transcription factor binding site motifs
Measurement: association by computational motif search

THAP domain containing, apoptosis associated protein 1. The protein encoded by this gene contains a THAP domain, a conserved DNA-binding domain. This protein colocalizes with the apoptosis response protein PAWR/PAR-4 in promyelocytic leukemia (PML) nuclear bodies, and functions as a proapoptotic factor that links PAWR to PML nuclear bodies. Alternatively spliced transcript variants encoding distinct isoforms have been observed. [provided by RefSeq, Jul 2008] (NCBI Entrez Gene Database, 55145)

Genes (2500):
ENTPD8, LRP5, KIF12, ASMTL, RNF213, ZBTB5, H4C15, TSPY10, CT45A8, PPP2R5C, SLC39A13-AS1, EPS8L2, SEMA3G, LILRA6, GRID1, TP53I11, UCMA, OSGIN1, MYO1E, NCAPG2, PLPP2, COMTD1, PRR20E, LINC02893, KRTAP2-2,
TMEM240, FOXC1, LRIG1, GNA13, ZNF395, SEC14L2, LMBR1, BAIAP2L1, NPY4R2, CACNG4, CCER2, KRTAP2-3, SERPINF2, PPP1R12C, ACTC1, CTCFL, DUT-AS1, GSDMD, TBC1D3G, ST14, KLHL34, MAP1S, ANKRD62, TESMIN, PTPRE,
FBXO24, MYD88, TRIM47, TBXA2R, SRMS, POLR1D, PPAN-P2RY11, MOCOS, TBC1D3I, CT45A10, LDB2, MFGE8, BCAM, RORA, IFNL3, SLC34A3, CRIP2, ARRDC1, MAP7D1, LAPTM5, MRPS34, SPSB3, R3HDM4, CLDN19, DUSP12,
CEACAM16, CLN3, BACE1, CT45A7, NXN, NTNG2, H3C7, PEMT, SLC2A6, DOK7, RTL8B, LHFPL3, CRTAC1, ELOVL1, CAMK2G, UBE3C, H3C13, CNRIP1, NPPC, SH3GLB2, IRF2BP2, ITGB7, TRAPPC3, NHSL1, TBC1D3,
CCM2, KCNQ1, GJC2, SGK3, ASB10, JAG1, XPO6, MRGPRG, CORIN, PRR35, NOVA1, ERLN, PARD3, VILL, PGLYRP4, LRP11, TBC1D3B, GSTT2B, CDK18, VSIG2, RORC, KCNH6, MAN1B1, ARHGAP22, MLXIPL,
ZMYM2, NANOS3, PRKCA, DACT2, PLD6, KLRG2, CERS1, PIKFYVE, SMIM44, C1QTNF5, CCDC87, QTGAL, COX8C, ARPIN-AP3S2, CNTN2, GDPD3, PPP2R3B, MOGAT3, SCNN1A, GALNT15, GOT1L1, PHACTR2, NOTCH2NLB, FLII, CD99,
COX17, AGPAT3, CLCN2, ST6GALNAC6, CCDC17, MUC6, DGAT1, TBC1D28, BHLHA9, LMNB2, CIBAR2, MINDY4, IGSF3, AP5B1, CYB5R1, IDH2, TRPM5, CARD19, ZNF212, F2R, AQP12B, GOLGA6L10, SPRR2F, RNF186, KLF13,
SPRR2A, RNF130, SLIT3, DEAF1, CYBA, SLC25A6, ALPP, CD79B, MTMR4, ZC3H12C, MOCS1, ZSWIM9, CAMK2N1, SMPD4, KDM2A, FAM236C, MYZAP, POTEB3, SND1, MT4, AVPR1B, PTGES, TNNI2, SLC25A34, MFNG,
BOLA2B, SOWAHD, CNKSR3, AFAP1, MFHAS1, METTL8, CCNF, CALHM2, TTLL10, POLR2J3, ARHGAP31, KREMEN2, PDE8B, CCDC188, GPSM1, EFNA2, SHISA7, PDE8A, NUAK1, GIT2, SYNPO, TPGS1, ZNF296, TK1, AFMID,
SCRT2, PDLIM7, GRIK5, SPNS1, BGLAP, LDOC1, SLC35G3, GOT2, HEBP1, PEX10, LCAT, CST4, ANGPTL8, SEPTIN3, GALP, UROC1, LHCGR, SDF4, COL20A1, LACRT, LY6D, IL11, SERPINA2, EGFL7, SLC2A7,
ZNF724, CCS, FNTA, APOA1, STARD8, PTRH1, ATP6V0B, ARHGAP39, CEL, ATP6V1B1, SSTR5, TAS1R3, SFTPB, DNASE1L2, RSPH6A, RSPH3, FA2H, TFCP2L1, SPRR2B, DNAJA4, POTEF, SLC33A2, MROH6, BCAR1, NALCN,
SLC45A4, NPIPA8, CDON, SPAM1, AURKAIP1, LIMS2, COLEC12, HR, GGT7, GPR31, DHRS4, OR2V1, MEDAG, CD248, RAB11FIP4, S100A6, HOXD4, RAB7B, FAM25G, CYP11B1, RTL5, TRNP1, SLC48A1, LCTL, KIF1C,
AJM1, PSMD8, SLC5A1, ABHD15, ERBB3, PRDM15, MFSD2A, METAP1, SCO2, ITGA11, CDH22, ZFYVE28, SPDEF, PRKD2, ADRB2, SCNN1G, ERVMER34-1, DGCR6L, NDN, FYB2, AFG3L2, DUSP2, CTDSP1, FANK1, DHX32,
USH1G, ALG6, TRAM2, OPN1LW, SULT1A2, RCOR2, DCAF7, FYCO1, KRI1, RTL8A, RNF225, MSLN, FOXI2, DNER, PCYT2, TGFA, MESP1, GPRIN1, MIDN, TBC1D3L, SIGLEC6, IFFO2, BCL3, TPPP, PAQR9,
NHLRC1, RGS9BP, PARD3B, NEUROG1, PRSS22, SCGB3A1, SPTSSB, APOBEC3G, FUOM, BCL11A, OTOP2, FMNL1, EVPL, SMIM29, RRAD, ZNF367, PDCD1, C2CD4C, ANKRD65, SLC6A8, SLC25A47, NPIPA2, TRABD2B, PTK6, TMEM89,
ABHD1, SLC39A4, TSPAN17, OPN1MW3, TFPI, CILP2, MAP3K15, PABIR2, INSR, FAM163B, ZNF347, LGALS7B, TMEM134, PKP3, PDZD2, SHANK1, IL1RN, MYB, LINC02762, GAB4, SLC25A29, TEX9, ENPP6, ZNF185, SURF1,
PIWIL1, MANF, ZNF618, RNASE3, LRCOL1, NOTUM, DNMT3L, FUT6, SMIM38, OAS1, HOMER2, FAM174C, UCN2, SLC37A2, IGF2, RGL3, MINDY3, HS3ST5, FLYWCH2, KCNN4, TACC3, SLBP, TMEM255A, LCN9, SOAT2,
RDH16, CALHM1, CDC25C, CH25H, LY75-CD302, AQP12A, RNPS1, CCDC9B, ATAD2B, PRKCSH, TLE7, BHLHE40, NGFR, SLC35D1, RNF103-CHMP3, CSNK1G2, ARHGAP9, APRT, RHBDL3, DYRK1B, STMN1, OBP2B, BUB3, PEDS1, ZDHHC15,
SLC22A31, EXD3, BRSK2, GNB1, TUBB4B, SYNGR1, EFEMP1, DIAPH1, TMCC3, TP53INP1, CRHR1, IFNL4, SETD3, FOXE1, CCDC110, PRKCD, VGF, PACS1, LMF2, TMA16, RNF187, CCDC112, PHGR1, ZBTB42, TNFRSF13C,
STK4, CACNA2D4, ADRA1D, CPT1B, CEP131, PLXNB2, PILRA, SFT2D3, PIGQ, NHLRC4, UGT1A7, FNDC11, LDLRAD4, FAM193B, PCSK1N, SIM2, SPPL2A, ERFE, TCF25, JTB, TBPL2, GFUS, KCNJ10, EPPK1, ABCB6,
ZNHIT2, PIGZ, PTF1A, RAB43, DCAF17, PIP4K2B, RGCC, ELAPOR2, CEMP1, KCNK7, NSMF, ZMAT5, HERC3, ARHGAP40, FBXL17, OXER1, FAXC, LOC112694756, MAP4K5, ZNF676, NUP160, AAMDC, TNFRSF1A, TNFRSF11A, MOGAT1,
CAMK2N2, MSRB2, SH3TC1, DNAJC5, GPR152, TINAGL1, GAL3ST3, TRIB3, SPEG, DIPK1A, KRT16, POU5F2, TCEAL6, TBC1D1, TRPM2, PLK5, ID1, PODNL1, SELENBP1, TMDD1, ZNF160, DNPEP, FOXS1, GPR155, JPH1,
GPR180, FZD9, SHISA5, KDSR, CELSR1, ZBTB41, NPDC1, TRIM62, GDNF, NR6A1, GPATCH1, RASL10A, CLEC18B, CERS6, SMIM10L2B, TCAP, EWSR1, BTBD6, BMF, KRT6A, ZBTB7B, MCCD1, BACH2, B4GALT1, AMIGO3,
SLC7A6, MAT2A, TXN2, TMT1B, LTB, MUSK, LRRC24, CXCL14, SH3PXD2A, KLHL35, ARPC2, MYH3, GCSH, DNAJC13, EGLN1, LLGL1, NANP, MOGAT2, CAPN8, SIRT7, NAALADL1, ZNF611, FAM50A, ATP8B2, PPP3CA,
SLC66A3, FOXH1, PPP1R16A, MAOB, RREB1, CAV3, ERP27, TSPAN9, GOLT1A, SULT1A1, COL1A2, MEX3D, CNN1, STX16, PKMYT1, DONSON, RGS12, JAKMIP1, LTBP3, CLIC6, SMOX, CDC42BPB, SAMD14, AK8, CYP4F11,
KRTAP10-10, LY6L, KBTBD8, ADGRA1, HTR1B, AIRE, GDF6, XYLT2, EFS, CLDN5, ZNF860, ELF4, NETO1, CUEDC1, FOSL2, FOXF2, BTBD19, IGSF21, SEBOX, EFCAB6, NLRP4, HES3, PRPH2, KCNIP3, PAM16,
PDE4C, KLHDC8A, PDGFB, KAT2B, NOG, ADSS1, IGFBP3, SERPINE1, PLEK2, ITGB4, MSX1, ZBED1, DHRSX, IL17RE, POTEG, SMARCC2, IRAK1, CUL3, TMEM52, TSPAN32, FANCA, ANO1, KCNJ5, TBC1D26, ZNF469,
CBLN3, PXMP2, ELP3, ALDH18A1, S1PR5, ADCY2, ALPK3, NUBP2, H2AB2, SAR1B, CLDN15, NRP1, SPAAR, PSG6, SH3BP2, PRKCE, TPSG1, CLBA1, PDZD4, LIN28A, FZD7, NPRL3, MYO10, SLC18A3, CD8B,
ADAMTSL1, SUPT20HL2, MMP17, SLCO2B1, RGS10, GRIN3B, ICAM2, TARS3, SEC31B, ARHGAP26, CFL2, HSPB7, EPOP, RASGEF1A, CROCC2, PTH1R, PTPN20, CDH17, CCDC73, OR51S1, ASTN1, PXDNL, IRF9, PCGF5, LGALS4,
DNAH1, KRTAP10-11, DEXI, ELF5, LGALS3, PRIMPOL, FAM81A, FBXO44, TEX13A, TLR5, SIGLEC8, RPL12, LRSAM1, EIF2D, SYT8, EEIG1, TMEM129, PRR23C, MAN2B1, WDR83, D2HGDH, GTPBP4, ZNF708, SAMHD1, RPIA,
AGRP, SYCN, SPACDR, ORAI2, PILRB, USHBP1, LSMEM2, PVALEF, KCNH8, BICRA, OLFM4, CACNA1A, HSPA12B, CYFIP2, SERPINE2, TNFRSF1B, ZBED8L, GATA5, POLN, HAUS3, PABPC4, RNF175, STK10, CTAG1A, SARAF,
ZNF132, TXNDC5, NOXA1, CCDC92B, PDGFRB, CWC25, DHFR, CEBPD, DENND2D, MYCBPAP, PTPN5, VASN, MAP4K2, KRT25, UPK2, TMEM50B, PIANP, CD320, ICA1, DPEP3, NT5C3A, CBFA2T3, KCNAB2, CYP2U1, TAGLN2,
SYT15B, CDIPT, CLEC11A, CA4, PLCB2, UPK1B, SPACA5, DEFB136, CIMAP2, RALGPS1, NIPAL4, NDUFA7, CST1, FITM2, HOXB1, AKR7L, MAGED4, PANX3, SH3GL2, TREM2, ENTPD3, PEDS1-UBE2V1, HSD11B2, DUSP22, BAMBI,
SNX5, SLC50A1, METTL26, CPZ, NHERF4, ERO1A, GRK4, SLC25A2, KLC3, WDR45B, KIF5C, FAM78B, VWA7, KIF17, UQCR10, GGACT, WIPF1, CDK5R2, CDK9, INSRR, UNC13D, KLF3, PYGB, WASHC2A, ATP11A,
GSC2, PHF20, PHPT1, ORMDL3, FUT3, ACTG1, ADAT1, CPNE5, DNLZ, TRABD, PIEZO1, BBS1, MICAL3, PRDX5, ETF1, PEX11B, VDAC2, OPTC, PPP1R7, TDRP, AMMECR1L, MS4A10, ADD2, CIAO3, MRPS6,
S100A9, ZIM3, SYTL1, ANKRD39, ANKRD23, PRR18, PGP, ST20-MTHFS, ITGA9, KRTAP5-7, ROM1, TOP1MT, GNB3, STK24, KRT18, HAPLN3, LCN2, HSPA4L, REXO2, CUEDC2, TUBB, DOK5, AWAT1, ZSCAN2, SLC22A6,
INTS5, SEMA3F, PRRT1B, SFTPC, IRF8, PNMA6A, DNAAF9, REXO1, MLST8, CAMK1D, POC1A, DZIP1, HHEX, ATAD3A, GNPTAB, DIRAS1, UACA, TTC16, ATP2A1, AGPAT2, MAPKAP1, AGXT, POLL, ZNF641, PHGDH,
UBA7, MPP2, KHK, ADAMTS2, UBL4A, ANXA8L1, SLC9A2, ZNF91, CD37, TMEM210, ITM2A, ATP4B, SH2D5, SLC25A24, ENG, EHMT1, NDST1, RAB3IL1, GPCPD1, CTBP2, LRFN3, OXCT2, ZNF280B, TSC22D1, KRT6C,
FTHL17, N4BP2, RPS5, POC1B-GALNT4, UCP2, APEH, MAP7, APLF, CEP43, CCDC154, MAN2C1, POGLUT3, GCA, SSNA1, SACK1C, TSTD1, MRPL30, POPDC3, SLC25A21, SLC6A12, EIF3G, CENPX, CRYL1, ITM2C, MSGN1,
PHACTR3, ACVR2B, SCN5A, ABCB9, DVL1, KLK11, NANOS2, APOBR, DRD1, KCNC4, JPH4, ADRB3, TRIM37, FERMT1, ENC1, POLGARF, ATF5, CCDC187, TFF1, CIB4, HCRT, SLC9A7, PSCA, DYNLL1, SEC14L1,
VWCE, TMEM221, NDEL1, MAN1A2, RNASEH1, LYNX1-SLURP2, TSR2, MUC2, NANOS1, SLC8A3, TP73, ZNF83, SYT7, DNAJB14, NKAIN1, ARSA, ZFPM1, SPHK1, BMP1, SYT17, DENND4B, CSF3R, WNT7B, WRAP73, LMO1,
CELA2A, DNAAF3, CYP7B1, DUSP9, SOX8, ARVCF, RAB6A, TGFB1, FAM86B2, FAM86B1, ASTN2, KDELR2, TSPAN4, LTO1, CARD11, DAGLA, PITX3, UBE2L5, RPS17, SLC23A1, FZR1, NID1, COL7A1, ALPL, SH3PXD2B,
CACNB3, ERI3, UBXN7, CD151, RHCG, TOR2A, TES, FBN3, SLA2, CDK5, FAM3B, FAAP100, LRP6, NRIP2, GOLGA8O, PLPP1, NGEF, TMEM171, U2AF1L4, TAC4, COPS9, SYNE4, TIFAB, RPS27L, ARF6,
MMAB, KISS1, PRICKLE1, DCAF11, UBTD2, CSE1L, ACD, LPIN2, RHBDL2, H2AX, MRPL13, RAB2A, CIMAP1D, TEAD4, FAM131C, CIZ1, SLC39A9, PRPF6, KCNH7, SLC22A17, GPIHBP1, MIA3, MBD6, DPYSL3, GRIFIN,
GPNMB, TBX4, DCUN1D3, ERI2, ABHD14B, FBXL15, SSTR4, CYP1A1, PABIR3, COL18A1, CCDC88B, SCAF4, KXD1, CRTC3, STK39, SOX7, ANOS1, SLC27A5, LYNX1, ANKRD10, GNAT1, ADAM12, CLSTN1, IL20RA, EOGT,
KAT6A, CIMIP2B, FAM241B, TLR9, INF2, CERK, TANGO2, DOC2B, SH2D3C, DLG5, PAQR6, GATA1, PLA2G15, TLX2, SNED1, WDR24, LRRC73, PGLYRP1, PPM1N, APOBEC3F, GCC1, DISP3, CPSF4L, LMTK1, SLC49A3,
ZNF7, MRPL37, NAT16, PVRIG, MAMLD1, CPLANE2, SEC14L5, GNPNAT1, CCDC24, SACK1G, TMSB15C, FADD, SMG1, VWA1, OSBPL11, MYSM1, SNAP25, PDZD7, SLC6A20, ANO7, DLK1, RIPOR1, KIAA1755, PIAS3, PROCA1,
GRK3, EIF4A1, PROM2, CACNG2, TMEM132C, LRRC23, SOX1, ZNF827, EIF4H, CFAP61, HGFAC, TAF9B, ASAP1, LNPEP, DIPK1B, CSTF2T, ASPG, GLDC, HS3ST6, LEMD2, TBX5, CNOT6, SERTAD4, NACAD, FAM236B,
ESRP1, SLC6A4, SNRPA, RRAGC, PTGES2, CDK6, ZBTB25, AIFM2, SLCO3A1, CALML6, ZNF629, KRTAP10-1, APCDD1, LSM14B, MYCL, P3H2, BDKRB2, UBR5, CYP26B1, CSHL1, GINS1, ABHD12, ETV7, SBF1, CDH20,
GUCA1ANB-GUCA1A, FAM90A1, DHDDS, PLD2, CLPTM1, CENPS-CORT, GDPD5, DPH1, BARD1, RADIL, TSPY8, TSPY4, TSPY9, ZNF679, CHD9, FXYD3, NKG7, LRCH1, GALNT11, IQGAP1, SH2D2A, LHFPL7, PSAPL1, ZFR, VSIG8,
S100A8, KCNQ5, KLHL30, TFAP2C, ABCG5, MYO5A, KHDRBS3, CILP, ZMYND8, SLC4A8, TEP1, DBH, ANK1, DLGAP4, S100A14, BNIP3, ITGAX, KHNYN, CDHR4, TMEM132A, LENEP, RFC4, KLKB1, ESYT3, SLC19A1,
DPP8, CCL23, WFDC12, FGFR3, ARHGAP17, PPARGC1A, GREB1, ZNF699, FAM187B, GALNT10, KANSL1, ZBTB24, CDKL5, ARHGEF35, SLC45A3, CSMD1, PINX1, PLCE1, BEGAIN, OAF, ZWINT, SPATA21, ATP13A1, GSN, TNNI3,
LRRC26, PRKAR1A, LEPROT, TRAF4, IGFBP5, VAV1, MBD4, SLC25A10, LRRC37A3, EDIL3, CETP, NOL7, TNRC6C, PM20D1, NCAPD3, VPS72, HS6ST1, BRMS1L, DIRAS2, TSPEAR, SNX20, KRTAP12-4, PDE1B, DPP4, MYBBP1A,
TIAL1, NEUROG3, MKNK2, KIF19, RNF41, CENPVL2, DGKA, MAGEC1, WIF1, SLC7A5, COMMD9, PDLIM2, ARHGEF16, CERCAM, SETMAR, ELANE, TEKT4, ACY3, RETREG2, RPS28, ARPC4-TTLL3, LCE1B, ROBO3, SARDH, ZNF624,
MRPL43, AP1S2, GNGT2, DLEU7, AEBP1, CLSTN2, CD8B2, NXPH2, PPM1H, ASCL2, RANBP1, UBXN2A, ATIC, SSH2, REEP1, PLPP7, STAC, PRSS27, SFMBT2, MCRIP2, EHBP1L1, ZNF563, ABHD14A-ACY1, PRR33, MSH3,
PCBD2, SMIM47, CIAO1, TMEM127, OLFM1, PRR23A, CCER1, CCKBR, MRGPRF, SLC6A9, ARHGEF4, ALDH3B1, F7, RAB44, LCE3E, TTC39B, EPHB2, WSB2, RICTOR, ALDOC, DPYSL5, SAA2, SLC37A4, TELO2, MAB21L4,
ARHGAP12, CDPF1, LCE1E, SARS2, DEFB1, PAPSS1, CHID1, ZNF208, DRC4, HPCA, SGSH, FAM50B, ACTBL2, B3GAT3, IKBKG, PPM1J, ANKK1, SLC38A10, EVA1C, FSCN1, MAP1LC3C, DYNLL2, VCF2, BBS2, TRPV4,
LRRC32, HINT2, HIRIP3, EMP1, MRPL23, ZNF696, MUC5AC, ACTA2, B3GLCT, DCD, APBB1, PUS1, CSDC2, MBLAC2, SLC66A2, TNS2, CHST5, NPFF, DIABLO, SLC26A5, LNX1, FCN3, FPGS, PYROXD2, SPRYD7,
NKD2, HAL, CORO2B, MN1, TMEM256, LILRA5, PUF60, TRMT2A, TYW3, SNX9, DCTN6, LMAN1, NADK, NPTXR, ST6GAL2, UGT2B17, KIF11, IDE, MAP3K14, CABP7, NMNAT3, GLTPD2, EEF2KMT, CPEB1, RARG,
MNT, STOX1, TRIM71, ITPKB, ANKRD63, PSPC1, NIFK, GPR62, ESAM, ARHGEF26, KLF12, B4GALNT1, EEF1D, UAP1L1, ADAMTSL4, CDH19, CCNK, CARD10, HPSE, HNRNPCL4, BRME1, KRT71, HGSNAT, DMRTC1, TYSND1,
GTF3C2, VPS26B, ROPN1, CSRNP2, EGR2, GPS1, ARHGAP30, U2SURP, DMKN, SWAP70, ADAM19, EDN2, LCE3D, MGAT5B, ATG4B, THAP4, HOXD9, PTGES3L-AARSD1, PTGES3L, RETREG1, GPR20, RBCK1, NUDT16L1, LRPPRC, DCUN1D5,
TSPAN12, UFSP1, TBC1D24, CLCNKB, RPS6KL1, NOA1, POLR2B, MPV17L2, TREML2, F8A3, IFITM5, ZNF728, RETREG3, FMNL3, TRAPPC11, RWDD4, RBM14-RBM4, SATB2, CASP8AP2, GPR37L1, KIAA2013, THAP12, GVQW3, MRPS24, VSTM2L,
PPARA, ADNP, SEZ6, TIMM10B, ARFIP2, TCERG1L, CISH, SYNGR3, TFF3, PKHD1L1, TUBB2A, LZTR1, RNF223, NBPF3, PCBP3, METTL15, ACSF2, SULT1C4, FAM131B, GATAD2A, ZNHIT3, GATA2, ANXA11, PTGDS, FCGR2C,
BRD3, RNASE12, P2RY8, SEPTIN8, LRRC20, WNT8A, PHLDA3, JUP, PTGS1, GADD45GIP1, HOGA1, SGPP2, CABP4, TRIM29, KANK2, CHTOP, TNFRSF4, TMBIM1, HES2, ESPN, WBP1, FHOD1, NRK, PTPN18, KCNIP4,
CNTN3, PLA2G4F, LMTK3, GNA12, UBQLN3, CDHR2, RGS8, NR2F6, KRTAP3-2, DGAT2L6, MRTFA, CSTL1, PLCD3, PNMA3, HOXD13, ENTPD2, GEMIN5, FOLR2, TMEM238L, SEPSECS, GPR35, OR2S2, RNF7, CCDC116, KLHL32,
PCDH20, TERB1, FAM76A, SETD6, TIMCC, SERPINH1, OMP, CCDC134, KCNJ18, RGPD1, C1QC, PLCD1, PLXNB3, PKD1, PCP4, RAMP1, TMIGD2, CAMSAP2, SLC1A1, GADL1, UNC5C, SPAG5, SMTNL2, NCOA3, CEBPZOS,
ZNF219, CMTM1, RAB34, SLC37A1, PXK, MCAT, SLC6A6, ANKRD45, KLHL25, RFNG, SLC43A1, PMPCA, ENTR1, RALA, NCAM2, MPPE1, PKM, PDF, GCN1, ZBTB46, WHRN, SCARF2, SVBP, RPF1, FGD4,
EXOC3L1, INSL3, BAIAP2L2, NTSR1, N4BP2L2, PTER, ZBTB12, TMEM126B, ARSD, NLRP3, NETO2, ARTN, PTPMT1, RNF19B, TMED4, MSI1, LEP, PUS7, SPDYE18, TUSC1, OMA1, TSPAN16, RHBDF2, MTA1, SCMH1,
TTC9B, PPP1R3E, PIGO, SCAF1, NME6, CT45A5, DSC3, IFFO1, PSMD1, PROKR1, TMEM119, BCLAF3, ALKBH2, TRIM17, PPP1R9B, CD7, COLEC11, LCE1F, CENPH, KCNK9, KRTAP5-2, EIF4A3, GPR75-ASB3, MICB, CCT8L2,
C1R, SAMD10, DDX18, CBY3, CLDN23, THBD, IL27, KRT6B, ADIRF, PERM1, LIN9, NOP14, HCST, CDC34, KRT33B, TACR1, KCP, DENND6A, E2F1, PRDM5, DBNDD1, PPP1R18, FSCN2, SYNJ1, PNMA8B,
MKRN2, MEGF11, FBXL20, CNOT7, ENOSF1, TXNDC11, SPAG6, GOLGA8K, PLCG1, TBX2, GCGR, WDR59, TMC2, KRTAP5-11, PRXL2B, ATP13A2, CEACAM8, VGLL4, CCL21, CCDC85A, SDC4, GAST, SPTBN5, CEBPB, ZNF124,
STON1-GTF2A1L, NKX3-1, ANAPC2, FTCD, NECTIN4, CAPN15, TENT4B, GOLGA8R, DBT, BICD1, KIAA1549L, DEFB119, IL31, PRLHR, CSNK1E, AKAP8L, AGAP2, LRRC74B, NPRL2, PSENEN, ZNF653, CSTB, SPHKAP, GPR15LG, REPS2,
SLC16A3, ZNF100, ULBP2, HNRNPF, CHAMP1, DCLK1, SLC33A1, SFTPA2, HERC2, APOBEC3D, PHF1, RGS11, NRG2, ERH, BHMT, ASIC4, FCHSD2, DTX3, VANGL1, CEBPE, MPL, LRRTM1, GSTZ1, POMT2, MRGPRE,
GABBR1, IRX6, CATSPERQ, CLMP, CAMK2B, OSBPL7, ENOPH1, HNRNPDL, KIT, FAM178B, KRT7, ANKRD2, PLA2G12B, LRG1, KDELR3, SHISA9, TEX30, FZD2, S100A7, RASL11A, TSKU, CLCF1, KRT80, PLA2G2F, TAF11L7,
TRIM9, UBE2R2, ERCC3, MGST2, ISL1, KRT73, CCR3, MEIS3, MCOLN3, SHISA2, TRAPPC14, FAM246A, MAP7D2, RGS6, ITSN2, SCN1B, KCNB1, DCLK3, CCDC200, PIM2, RGS17, ANKRD34B, ISM2, ARHGDIG, RPS6KA4,
CHD1, ARAP3, INS-IGF2, ADAMTSL5, VAMP2, BMP8A, FBXO31, DMBX1, PDIA6, ANO2, CFAP99, IRF2BP1, ZXDA, PRKAR2A, ZDHHC11B, B3GALT6, CYP26A1, WNK4, TMC6, PPP1R3D, PRSS56, ANKRD16, FBH1, HDAC5, USP48,
KCNA7, GEMIN8, PI16, CEP89, APLN, SLC17A9, CNNM2, ABCA5, SFRP5, DYNC1LI2, TRPT1, KCNE5, EHD4, TLCD2, MYMK, GDF9, GOLGA2, EEA1, AZGP1, TIE1, LHX4, STARD13, CYP27B1, SLC12A8, CYP24A1,
CNN3, HACD2, SLC16A11, ACTRT2, NTN5, IL2RB, VASH1, BAK1, COQ2, LCN12, TM6SF2, SLC43A2, SH3GL1, KLK5, HACD1, FAAP24, RNASE7, GPR27, LMF1, ISLR2, HOXB7, ANKRD13D, CDK4, DSCC1, RGS14,
PATL1, IGFALS, CSGALNACT1, FAM107A, TCEA2, RPRML, TGFB3, SPATA6, DBX2, ZNF600, XPO4, OTOS, NFAM1, C1QTNF6, LARP6, ALKBH6, TARM1, FAM209B, PLPPR3, SIPA1L1, CYP2F1, DAAM2-AS1, MRPL41, RNF208, ZAP70,
PADI6, ERBB4, DNAAF2, GGT1, CADM4, RBMS1, NFIL3, KSR1, PTPN9, JMJD1C, MYO1G, TMEM120B, MICAL2, PDP2, AP3B2, RNF126, VPS28, HECTD1, VPREB3, INPP5D, KLHL17, NOC2L, TPSD1, CHD6, ZDHHC12,
TSPOAP1, RNF122, RIBC2, SMC1B, ARPC1B, DDX55, CDAN1, CFAP157, LGALS1, ATL3, SARM1, LKAAEAR1, TGM6, CFAP73, MAPDA, FXYD7, ABHD17A, SLC60A1, ACY1, SHROOM1, DDO, PAX8, TEX35, SKA2, ILDR1,
MINAR1, GFAP, ACOT8, NGRN, BRAF, CIMAP1C, PGPEP1, DST, BEND6, PRDM11, ULK2, SLC22A3, C1D, SYK, RABGGTA, SLC25A22, MRPL49, FAU, TOR1AIP2, BRICD5, TMPRSS9, ZNF763, BCL7B, HMCN1, ERC2,
ZFAND2A, C1QL4, RAI2, PXDC1, MAN1C1, STK25, UBXN6, MDK, BID, ANGPTL2, DDX56, RNF228, RBP5, METAP2, POU4F3, ARMC3, WNT3A, BRAT1, VIRMA, SKIL, CXCL2, ZNF70, ADAM33, TLL2, KISS1R,
ENOX1, ALKBH5, MFSD6L, JSRP1, GREB1L, DMRTA2, TMEM170B, ZNF746, GMIP, GNAI2, SLCO4C1, HMGA2, CEND1, AMH, RHOC, RNASEH2A, KIF7, SALL1, MGMT, ANXA5, SUSD3, INHBA, CD8A, RIPK2, AZIN2,
AP5S1, EOLA2, FAM43B, ENTPD7, NR1D2, HECTD4, TRAPPC9, LURAP1, NKX2-5, FOXF1, DBN1, TMEM163, PLXNC1, XYLT1, GJD2, ACADSB, OR1J2, IFIH1, NOL12, CELSR2, CX3CL1, CEP20, RCAN3, DPF1, COX5A,
RNF149, CITED4, SLURP1, ZNF768, CABLES2, ITGA5, PLEKHG4B, CCNL2, TINCR, INTS15, PLTP, DNPH1, ZNF442, SLC25A42, USP39, HOXC13, SPMIP8, CIROZ, PTPRA, PLCXD1, NRBP2, PDE9A, KCNK15, ASDURF, CRY1,
HOXC9, AAMP, CRYGN, TMCC1, IRX5, KCNQ2, ACAA2, CSH2, CSH1, ACTL6B, FAM199X, NBEAL2, PIM3, MYH7, TSPY2, GPBP1L1, TMEM107, TSR3, STRA8, BCL7C, GRM8, MOAP1, LYSET, COX18, SLC23A3,
AQR, GGT6, LRRC14B, PTAFR, CMYA5, OR2T34, DRC11L, EIF2AK3, CSNK2A2, IL10, MESD, TEX51, CDHR5, ICMT, NCOA2, ORAI1, CLEC2L, NUDT12, MOB2, B4GAT1, DHX58, ASNS, CASKIN1, LDHA, IL13,
OPA3, PDLIM1, CNTN5, COL9A3, TEX13B, CCN6, UBAP2, FIBCD1, UVSSA, DHX33, MLF2, SOBP, CDIP1, DNAJC22, PEPD, HECA, ARPC1A, FOXN4, MYORG, NYX, SLC22A8, WNT3, WNT9B, WFDC5, GH1,
TMEM69, MTCH2, VAV3, PCBD1, CYP2A7, PRM2, ATG2A, ITIH1, COMMD7, STK33, SH2D3A, ECSIT, PHB2, EMG1, STAT5A, NEFM, PGBD2, TUBB2B, NUTM2F, RC3H2, CNMD, FUT7, GAS2L2, SLC12A9, ITGA8,
DCTN2, KRT5, MCOLN1, HEY1, SPATA25, NDRG3, LAMC3, TBC1D10A, PRLH, ART5, DNMT3B, LHX2, PNMA6E, FOXO6, LRIT1, TMEM150C, OVOL3, KCNH3, PTGS2, OVOL1, SYNGR2, DLGAP3, BACE2, SEPTIN5, GRHL1,
ARL6IP4, TNNT2, CHAF1A, MRPL24, ZNF506, NCF4, PAIP2B, PRR23B, MAFA, NCOA1, DYRK2, CDH4, GLIS2, EGLN2, FECH, COPS8, NISCH, ABCD1, PRSS53, INSYN2A, CCNP, OR6B2, FLVCR2, MISP, MSANTD1,
BPIFB3, FKBP2, MGAT4B, CPNE9, RABL6, CLYBL, OR1S2, SPI1, STRC, ADA2, UGT1A9, RBM6, SUB1, S100A5, SUPT16H, VPS35, ORC6, CALML3, MYO7A, PKDCC, GRSF1, A1BG, KRT15, RCVRN, ACOXL,
SHISAL1, CLEC4D, KRTAP5-1, P2RX6, RRP8, ILK, CETN3, EIF5AL1, BRD4, CCNYL1B, CA6, SLC44A3, ZNF574, PPP1R15B, TMA7B, RASSF3, TSPAN3, TRPV3, DYNLT4, CCDC69, WBP1L, LRFN5, SIGLEC11, TNFRSF6B, ANKRD34C,
XAGE5, RAMAC, CRYZL1, RO60, RABL2A, TMPRSS5, CBR3, TEX261, LPAR6, TNN, NR1I3, ZNF267, SLC25A37, KLK14, IRF4, ANKRD18B, EPHB4, IRF2BPL, MESP2, CAMK2D, SPACA9, ARHGDIA, PDLIM3, VAV2, CHAD,
SPAG4, HSF5, BEX2, CORO1B, ZNF260, FDFT1, PLA2G3, MCUR1, ALOX12B, WDR1, FBLN7, PKP2, TPPP3, SPNS2, KRT4, ARHGEF3, REEP5, SLFN13, MARCHF3, PLEKHM1, SQSTM1, PADI4, PPP6R2, ZNF665, MT1HL1,
PRDM12, ZNF792, MBOAT2, NINJ1, NBPF14, NBPF10, MRPS7, DOCK11, BEAN1, ECHS1, HPCAL4, ULBP3, EFNB3, SLC35D2, CHRM4, WT1, PYCR1, P2RX1, KLF1, LPCAT2, LCE3A, NAA10, ARHGAP4, SLC25A35, STAB1,
CHRNA4, ZNF497, TRAPPC4, RPS25, QRFPR, NUDT22, SHISA4, GLIS1, GIPC3, PGRMC1, TCFL5, ABLIM2, CNPY1, DRAP1, CYB5R3, ABCA2, MYO18A, PTPN22, OSER1, VWA5B1, CCDC27, MTX3, THBS4, ITGAD, TSNAXIP1,
SUSD6, FANCG, SH3D19, POU2AF1, PRSS55, PPP5C, DNALI1, TEF, FCGR2B, DUSP29, GRIN3A, TMEM95, USF3, CFP, TADA1, PGAM2, NDFIP1, ABCC8, PRRG3, KRT31, CAMK2A, PDCD7, MEX3B, SV2A, SQLE,
UBL4B, CD164, SLC25A15, ANTKMT, GSC, SLC25A16, PRR14, FAM110A, EIF2B3, NARS1, KALRN, NPC1L1, INSIG1, PLA2G2C, GPR179, FBXO48, ZNF177, IRGC, SRSF5, LSMEM1, PTK2, PCDHB11, CCL19, KCNT1, CHADL

Link: https://ncbi.nlm.nih.gov/gene/55145
